# positive regulation of mitochondrion organization (GO:0010822)

Organism: Homo sapiens
Source: miEAA, GO Annotations indirect mature

microRNAs (110):
- hsa-let-7a-3p
- hsa-let-7b-3p
- hsa-let-7b-5p
- hsa-let-7f-1-3p
- hsa-let-7f-2-3p
- hsa-miR-1185-1-3p
- hsa-miR-1185-2-3p
- hsa-miR-1246
- hsa-miR-1277-5p
- hsa-miR-129-1-3p
- hsa-miR-1297
- hsa-miR-130a-3p
- hsa-miR-130b-3p
- hsa-miR-155-5p
- hsa-miR-15a-5p
- hsa-miR-15b-5p
- hsa-miR-16-5p
- hsa-miR-182-5p
- hsa-miR-183-5p
- hsa-miR-190a-3p
- hsa-miR-1910-5p
- hsa-miR-195-5p
- hsa-miR-199a-5p
- hsa-miR-203a-3p
- hsa-miR-2115-3p
- hsa-miR-224-5p
- hsa-miR-23a-3p
- hsa-miR-26a-1-3p
- hsa-miR-26a-5p
- hsa-miR-26b-5p
- hsa-miR-27a-3p
- hsa-miR-29a-3p
- hsa-miR-29a-5p
- hsa-miR-29b-3p
- hsa-miR-3065-3p
- hsa-miR-3124-3p
- hsa-miR-32-3p
- hsa-miR-329-3p
- hsa-miR-335-5p
- hsa-miR-33a-3p
- hsa-miR-346
- hsa-miR-34a-5p
- hsa-miR-3606-3p
- hsa-miR-361-5p
- hsa-miR-362-3p
- hsa-miR-369-3p
- hsa-miR-374a-3p
- hsa-miR-374a-5p
- hsa-miR-374b-5p
- hsa-miR-377-3p
- hsa-miR-378a-5p
- hsa-miR-383-3p
- hsa-miR-3941
- hsa-miR-409-3p
- hsa-miR-409-5p
- hsa-miR-410-3p
- hsa-miR-421
- hsa-miR-425-3p
- hsa-miR-425-5p
- hsa-miR-4311
- hsa-miR-4465
- hsa-miR-4524a-3p
- hsa-miR-4524b-3p
- hsa-miR-4643
- hsa-miR-4668-5p
- hsa-miR-4775
- hsa-miR-4789-3p
- hsa-miR-4789-5p
- hsa-miR-485-3p
- hsa-miR-485-5p
- hsa-miR-501-5p
- hsa-miR-5011-5p
- hsa-miR-513a-3p
- hsa-miR-513c-3p
- hsa-miR-548ac
- hsa-miR-548ae-3p
- hsa-miR-548ah-3p
- hsa-miR-548aj-3p
- hsa-miR-548am-3p
- hsa-miR-548aq-3p
- hsa-miR-548bb-3p
- hsa-miR-548c-3p
- hsa-miR-548d-3p
- hsa-miR-548e-5p
- hsa-miR-548h-3p
- hsa-miR-548j-3p
- hsa-miR-548x-3p
- hsa-miR-548z
- hsa-miR-5585-3p
- hsa-miR-5683
- hsa-miR-5692b
- hsa-miR-5692c
- hsa-miR-5697
- hsa-miR-603
- hsa-miR-6083
- hsa-miR-616-5p
- hsa-miR-6787-3p
- hsa-miR-6835-3p
- hsa-miR-744-5p
- hsa-miR-769-5p
- hsa-miR-8064
- hsa-miR-8485
- hsa-miR-877-3p
- hsa-miR-9-5p
- hsa-miR-92a-3p
- hsa-miR-942-5p
- hsa-miR-96-5p
- hsa-miR-98-3p
- hsa-miR-98-5p
- hsa-miR-99b-3p
